POLE4 (Homo sapiens): relations recorded in curated interaction databases

POLE4 interacts with ARL4C (IntAct/BioGRID) [PMID 28514442]; BRD4 (BioGRID) [PMID 32416067]; CLEC16A (BioGRID) [PMID 36538041]; DDX39A (BioGRID) [PMID 32393512]; DIABLO (BioGRID) [PMID 35941108]; FXYD1 (IntAct/BioGRID) [PMID 28514442]; GALNS (BioGRID) [PMID 33961781]; HSPA13 (IntAct/BioGRID) [PMID 21900206, 35914814]; HSPA8 (BioGRID) [PMID 33961781]; ISY1 (BioGRID) [PMID 26344197]; KAT14 (BioGRID) [PMID 33961781]; KAT2A (BioGRID) [PMID 33961781]; LGALS1 (BioGRID) [PMID 33961781]; LIN7B (BioGRID) [PMID 33961781]; MAP3K7 (BioGRID) [PMID 22939629]; MBIP (BioGRID) [PMID 33961781]; NFYB (IntAct/BioGRID) [PMID 21516116, 25416956, 32296183]; NUP133 (BioGRID) [PMID 22939629]; POLA1 (BioGRID) [PMID 26344197]; POLE (IntAct/BioGRID/HPRD) [PMID 10801849, 26344197, 27235625, 33961781]; POLE2 (IntAct/BioGRID/HPRD) [PMID 10801849, 28514442, 33961781]; POLE3 (IntAct/BioGRID/HPRD) [PMID 10801849, 22939629, 26344197, 32296183, 33961781]; PRKAR1B (IntAct/BioGRID) [PMID 32296183]; QTRT1 (IntAct/BioGRID) [PMID 26186194, 28514442]; RAD17 (BioGRID) [PMID 14500819].
POLE4 interacts with RPS27 (IntAct/BioGRID) [PMID 28514442]; SEC63 (BioGRID) [PMID 33961781]; TAF1 (BIND) [PMID 12808131]; UBE3A (IntAct/BioGRID) [PMID 21900206]; YEATS2 (BioGRID) [PMID 18838386, 33961781]; ZUP1 (BioGRID) [PMID 29576527]; ZZZ3 (BioGRID) [PMID 33961781].
POLE4 is affected by tetra-mu3-sulfido-tetrairon (IntAct) [PMID 12806123, 14681455, 33051204].
POLE4 is in a complex with DR1 (CORUM) [PMID 18838386]; KAT14 (CORUM) [PMID 18838386]; KAT2A (CORUM) [PMID 18838386]; LIG1 (CORUM) [PMID 9563011]; MAP3K7 (CORUM) [PMID 18838386]; MBIP (CORUM) [PMID 18838386]; PCNA (CORUM) [PMID 9114436, 9563011, 11968016]; POLA1 (CORUM) [PMID 9114436, 9563011, 11968016]; POLA2 (CORUM) [PMID 9114436, 9563011, 11968016]; POLD1 (CORUM) [PMID 9114436, 9563011, 11968016]; POLD2 (CORUM) [PMID 9114436, 9563011, 11968016]; POLD3 (CORUM) [PMID 9114436, 9563011, 11968016]; POLD4 (CORUM) [PMID 9114436, 9563011, 11968016]; POLE (IntAct/CORUM) [PMID 9114436, 9563011, 11968016, 12806123, 14681455, 33051204]; POLE2 (IntAct/CORUM) [PMID 9114436, 9563011, 11968016, 12806123, 14681455, 33051204]; POLE3 (IntAct/CORUM) [PMID 9114436, 9563011, 11968016, 12806123, 14681455, 18838386 and 1 more]; PRIM1 (CORUM) [PMID 9114436, 9563011, 11968016]; PRIM2 (CORUM) [PMID 9114436, 9563011, 11968016]; RFC1 (CORUM) [PMID 9114436, 9563011, 11968016]; RPA1 (CORUM) [PMID 9114436, 11968016]; SGF29 (CORUM) [PMID 18838386]; TADA2A (CORUM) [PMID 18838386]; TADA3 (CORUM) [PMID 18838386]; TOP1 (CORUM) [PMID 9114436, 11968016]; TOP2A (CORUM) [PMID 9114436, 11968016].
POLE4 is in a complex with UBAP2L (CORUM) [PMID 18838386]; WDR5 (CORUM) [PMID 18838386]; YEATS2 (CORUM) [PMID 18838386]; ZZZ3 (CORUM) [PMID 18838386].